PCID2 (Homo sapiens): relations recorded in curated interaction databases

PCID2 interacts with ADPRS (BioGRID) [PMID 26344197]; ATG16L1 (BioGRID) [PMID 30196744]; AURKAIP1 (IntAct/BioGRID) [PMID 29568061]; AXL (IntAct/BioGRID) [PMID 35384245]; BRD1 (BioGRID) [PMID 31753913]; BRD3 (BioGRID) [PMID 30554943]; BRF2 (IntAct) [PMID 17353931]; C9orf78 (BioGRID) [PMID 35241646]; CAPZB (BioGRID) [PMID 26344197]; CCNF (BioGRID) [PMID 33729478, 36114006]; CDK8 (IntAct/BioGRID) [PMID 29568061]; CETN1 (IntAct/BioGRID) [PMID 28514442, 33961781]; CFTR (IntAct) [PMID 36012204]; CIT (BioGRID) [PMID 31586073]; COIL (BioGRID) [PMID 34079125]; COP1 (BioGRID) [PMID 37689310]; CUL3 (IntAct/BioGRID) [PMID 21145461, 35563538]; CUL4A (BioGRID) [PMID 36688959]; DCAF6 (BioGRID) [PMID 36688959]; DDRGK1 (BioGRID) [PMID 32807901]; DDX39B (BioGRID) [PMID 32989256, 35271311]; DDX3X (BioGRID) [PMID 26344197]; EID1 (BioGRID) [PMID 24167073]; ESR1 (IntAct/BioGRID) [PMID 31527615]; ESR2 (BioGRID) [PMID 29509190].
PCID2 interacts with EXOSC10 (BioGRID) [PMID 29395067]; GNB2 (BioGRID) [PMID 37689310]; IFI16 (BioGRID) [PMID 25693804]; IKZF3 (IntAct/BioGRID) [PMID 25416956]; ILK (IntAct) [PMID 17353931]; IMPDH2 (BioGRID) [PMID 26344197]; KDM6B (BioGRID) [PMID 30224337]; KIF11 (IntAct/BioGRID) [PMID 26496610]; LENG8 (IntAct/BioGRID) [PMID 32296183]; LSM1 (BioGRID) [PMID 26344197]; MAP1B (BioGRID) [PMID 35777956]; MCM3AP (IntAct/DIP) [PMID 22343721]; MOV10 (BioGRID) [PMID 22658674]; MYC (BioGRID) [PMID 29467282, 35013218]; MYCN (BioGRID) [PMID 35013218]; NCBP3 (IntAct) [PMID 26382858, 32960270]; NEK6 (IntAct/BioGRID) [PMID 17353931]; NIN (BioGRID) [PMID 28718761]; NR2C2 (BioGRID) [PMID 30463901]; NUPR1 (BioGRID) [PMID 32780723]; NXF1 (BioGRID) [PMID 22658674]; PARP1 (BioGRID) [PMID 34079125]; PLEKHA4 (BioGRID) [PMID 31091453]; PML (BioGRID) [PMID 34625711]; POLR1G (BioGRID) [PMID 34079125].
PCID2 interacts with PPIE (BioGRID) [PMID 27684187]; PRKN (BioGRID) [PMID 35509820]; PSMD6 (BioGRID) [PMID 26344197]; RAD18 (BioGRID) [PMID 31076518]; RNF4 (BioGRID) [PMID 29180619]; RPS6 (IntAct/BioGRID) [PMID 29568061]; RRP1B (IntAct) [PMID 20926688]; SEM1 (IntAct/DIP/BioGRID/HPRD) [PMID 16189514, 16239144, 22343721, 24515614, 32296183, 35271311]; SHMT2 (BioGRID) [PMID 22658674]; SMAD2 (IntAct/BioGRID) [PMID 18729074]; SNX2 (BioGRID) [PMID 26344197]; SNX6 (BioGRID) [PMID 26344197]; TIPARP (BioGRID) [PMID 35439318]; TMEM63B (IntAct/BioGRID) [PMID 26496610]; TOLLIP (BioGRID) [PMID 33545068]; TRIM25 (IntAct/BioGRID) [PMID 22810585, 29117863]; TRIM66 (BioGRID) [PMID 31753913]; TRIM67 (BioGRID) [PMID 36215168]; TTC4 (BioGRID) [PMID 26344197]; TUBGCP3 (BioGRID) [PMID 23443559]; UBC (BioGRID) [PMID 16196087]; UBE4B (BioGRID) [PMID 26344197]; UBR5 (BioGRID) [PMID 31365120]; VPS35 (BioGRID) [PMID 26344197]; WDR5 (BioGRID) [PMID 33022573].
PCID2 interacts with XRN2 (BioGRID) [PMID 29395067]; ZC3H18 (BioGRID) [PMID 29298432]; ZFC3H1 (IntAct/BioGRID) [PMID 26496610]; ZFP36L2 (BioGRID) [PMID 29449217]; ZRANB1 (BioGRID) [PMID 35944360].
PCID2 is in a complex with CETN2 (IntAct) [PMID 3378895, 14681455, 22307388]; CETN3 (IntAct) [PMID 3378895, 14681455, 22307388]; ENY2 (IntAct) [PMID 3378895, 14681455, 22307388]; MCM3AP (IntAct) [PMID 3378895, 14681455, 22307388]; SEM1 (IntAct) [PMID 3378895, 14681455, 22307388].